Organism: Homo sapiens
Source: GTRD 20.06
Method: at least one ChIP-seq meta-cluster of the factor in the promoter, -1000 to +100 bp from the transcription start site

Bound genes (7):
CELF2 ENSG00000221031 LNC-LBCS LOC105370047 MIR4674 MTF2 NOTCH1

Factor: SOX15 (SRY-box transcription factor 15)
